Transcription factor: ZNF549 (zinc finger protein 549)
Species: Homo sapiens
Database: ChEA3 tissue library, heart
Content: genes co-expressed with the factor in samples of this tissue

Co-expressed genes (300):
GPATCH2L, EDRF1, FAM227A, ZBTB35, MCPH1, ZNF701, ZNF470, ZNF490, ZNF519, KCNB1, STXBP4, CECR7, TULP4, FANCC, MTERF1, ZNF273, CREB1, WRN, PFN1P2, KIAA2012, ZNF141, ZNF829, RP11-226E21.4, ZNF44, MTO1,
ZNF28, ZNF529, KAT6B, PRR4, ACVR2A, ZNF793, ZNF154, DHX57, USP3, ZNF788P, RDH16, CCDC171, BTBD3, INO80D, DET1, DTWD1, MCM9, USP6NL, ERCC6L2, METTL6, KIF27, ZNF778, CDC14A, SSTR2, SIGLEC8,
PHLPP2, FAM13A, AP000347.2, SUZ12P1, CEP152, SLC13A4, PUS7L, CAPS2, CA5B, HSD17B2, TPH2, ZNF548, CHST6, ANKFY1, KIF6, EPC1, CDKL5, ZKSCAN7, NBPF12, IGFL4, BCLAF3, RP11-308D16.2, ZNF546, TTC21B, ZNF462,
BMS1P1, DMXL2, NCBP3, MFAP3, ARMCX4, RP11-1023L17.1, NBPF1, ZNF551, EFCAB3, RP11-252A24.2, WDR89, NPAP1, RP11-646I6.3, STX17, CCDC148, ZNF595, PEX1, SIAH1, LRRC37B, ZNF552, ERCC8, ZNF543, ZNF780A, ZNF773, PCGF3,
IFT38, RRN3P1, ZNF268, DFFB, NOL10, ZMYM4, ZRANB1, HYCC2, CCT6A3P, FBXO25, RP3-449O17.1, RBM4B, IYD, FAM47E, ZBTB1, ZNF845, SMIM8, ALOX12P2, THUMPD3, ZNF790, LONP2, ZNF140, SRGAP3, GTF2IP7, L3MBTL1,
SETMAR, EFHC1, ASXL3, HLA-L, GANC, HAUS2, CSNK2A1, KRT18P31, SMIM31, ZNF256, ZNF37BP, DYRK2, ZNF225, RAD52, WWOX, CLUHP3, DNAI4, KRIT1, CHMP1B2P, APOL4, RP11-453N18.1, HYDIN, GTF2IP12, ZNF625, ZNF614,
ZNF674, LINC00680, ZNF761, DISC1, NSD3, LRRC37A4P, WDR17, POLR1HASP, DYNAP, UBE2Q2P2, CTD-2554C21.2, DDHD1, CFL1P1, TMEM260, USP10, RAB11FIP2, SHQ1, MED6, ZBTB8B, TLN2, RAD50, RP11-153M7.3, ANKEF1, ESR2, ZNF805,
ZNF254, SRGAP1, PARG, ZNF322, HELB, HEATR3, CCDC18, SMAD1, OPRD1, CCDC150P1, NSUN3, ZNF721, GOLGA8R, SLC25A53, RPSAP36, NVL, STIM2, ZNF708, AKR1B15, ZNF433, ZC3H12B, MAGI2, LRRC37BP1, TTC34, C21orf91,
GSTO2, LRRC37A17P, USP8, DMAC2L, JRK, WDFY3, ALG10, SPATA17, ZNF776, LINC01347, DFFA, HNRNPU, FAM149B1, SPECC1L-ADORA2A, CSNK1G1, ZNF623, C12orf60, ZNF578, TTF2, ZNF19, ZNF717, ACSF3, DTNB, DPY19L2P2, CNOT10,
DLEU1, ZNF737, KRABD5, ABCC6, ZNF480, BIRC6, ZNF525, ZNF880, TAF1A, LHX4, TAOK1, ZNF445, PPFIA1, SUGT1, TTC5, SLC35A3, TCTN2, TMF1, CATSPERB, CFAP44, BMS1, STAM, ZNF718, DYNC1H1, HSPA14,
ZNF426, ZNF615, TESPA1, ELOA, ZNF876P, CHST12, ZNF442, PRDM2, RAB11FIP1P1, GUSBP2, RP11-9J18.1, ZKSCAN2, ZNF774, LRRC37A15P, NRIP1, NUGGC, THAP9, AP000769.1, ZNF573, ZNF304, GUSBP9, SMG1P1, MCM3AP, OBI1, LL22NC03-80A10.6,
ABRAXAS1, SCART1, NCMAP, AC156455.2, API5, SLC71A3P, RP11-98J23.2, POLK, LRRC8B, PCDHB11, USH2A, NFATC3, TIAM2, CFAP92, BRI3BP, ZNF518A, GTF2IP20, UHRF2, ZNF736, ATAD2B, ROCK1, CCDC30, CATSPER2, SPTY2D1, ZNF283
